Organism: Homo sapiens
Source: SignatureDB (Staudt laboratory)

Genes (89):
- AGPAT5
- AIMP2
- ALG3
- ATIC
- BID
- BOP1
- TWNK
- KICS2
- C19orf48P
- CIART
- ADISSP
- CCDC78
- CCDC86
- CDK4
- UTP4
- DCAF4
- DDX10
- DDX28
- UTP25
- DKC1
- NCR3LG1
- DUSP2
- ECE2
- EXOSC5
- UBALD1
- MCRIP2
- FAM86B1
- FARSA
- FARSB
- FLAD1
- FAM86C1P
- GEMIN5
- GNL3
- GPATCH4
- GPD1L
- HK2
- HS6ST2
- HSPA1A
- HSPA6
- HSPD1
- IPO4
- KCNQ5
- LOC100288413
- LSG1
- METTL1
- MON1A
- MRTO4
- MYBBP1A
- MYC
- NUCLEOLIN
- NLE1
- NOL6
- NOLC1
- NOP16
- NOP56
- NUFIP1
- PA2G4
- PAICS
- PCOLCE2
- PES1
- PFKM
- PHB1
- PLD6
- PMM2
- PTRH2
- RCL1
- RPP40
- RRP9
- SCFD2
- SFXN4
- SLC12A8
- SLC19A1
- SLC29A2
- SLC6A15
- SLC6A8
- SNHG1
- SORD
- SRM
- TAF4B
- TFB2M
- TMEM97
- TRMT1
- UBIAD1
- UTP14A
- UTP20
- WDR12
- WDR74
- XPO5
- ZNF667

Gene list: MYC OVEREXPRESSION 1 5X UP
